# WAY-337534

Organism: Homo sapiens
Source: Probes & Drugs

Targets (5):
- KMT2A (lysine methyltransferase 2A): biochemical pActivity 4.4
- RORC (RAR related orphan receptor C): biochemical pActivity 5.4
- SKA: biochemical pActivity 5.28
- HTT (huntingtin): biochemical pActivity 6.0
- MEN1 (menin 1): biochemical pActivity 4.4
